# BNC1

Organism: Homo sapiens
Source: miEAA, miRTarBase mature

microRNAs (2):
- hsa-miR-335-5p
- hsa-miR-26b-5p
